# Mycoplasma pneumoniae pneumonia

Organism: Xenopus tropicalis
Source: Alliance of Genome Resources disease annotations
Evidence codes: IEA electronic annotation

A bacterial pneumonia that is caused by the bacterial species Mycoplasma pneumoniae. The symptoms include chest pain, chills, dry cough which is not bloody, excessive sweating, fever, headache and sore throat.

Associated genes (8):
- ada (adenosine deaminase): marker via orthology, IEA based on ADA (Hsa)
- ada.2 (adenosine deaminase, gene 2): marker via orthology, IEA based on ADA (Hsa)
- apcs.2 (amyloid P component, serum, gene 2): marker via orthology, IEA based on CRP (Hsa)
- apcs.3 (amyloid P component, serum gene 1): marker via orthology, IEA based on CRP (Hsa)
- crp.1 (C-reactive protein, pentraxin-related, gene 1): marker via orthology, IEA based on CRP (Hsa)
- crp.2 (C-reactive protein, pentraxin-related, gene 2): marker via orthology, IEA based on CRP (Hsa)
- galc (galactosylceramidase): marker via orthology, IEA based on GALC (Hsa)
- tnf (tumor necrosis factor): marker via orthology, IEA based on TNF (Hsa)

Identifier: DOID:13276
Synonyms: cold agglutinin positive pneumonia; mycoplasmal pneumonia; mycoplasma pneumonia; mycoplasma pneumonias; pneumonia due to Eaton's agent; pneumonia due to mycoplasma pneumoniae
Parent terms: is a bacterial pneumonia; is a Mycoplasma Infections
